Organism: Mus musculus
Source: miEAA, GO Annotations indirect mature

microRNAs (5):
mmu-miR-124-3p, mmu-miR-1192, mmu-miR-5110, mmu-miR-495-3p, mmu-miR-181a-5p

microRNA set: post-transcriptional tethering of RNA polymerase II gene DNA at nuclear periphery (GO:0000973)
